rRNA binding
Caenorhabditis elegans, Gene Ontology annotations

Binding to a ribosomal RNA.

Identifier: GO:0019843
Parent terms: is a RNA binding
Child terms with annotated genes: 5S rRNA binding (3); rRNA primary transcript binding (2); large ribosomal subunit rRNA binding (6); small ribosomal subunit rRNA binding (4)
Aspect: molecular function
Evidence codes: IBA biological aspect of ancestor; IEA electronic annotation; NAS non-traceable author statement

Genes annotated directly: enables, IEA; IBA (5):
- let-630 (Small ribosomal subunit protein mS39)
- lpd-6 (Brix domain-containing protein)
- mrpl-16 (Large ribosomal subunit protein uL16m)
- rps-9 (Small ribosomal subunit protein uS4)
- Y54E10A.10 (Ribosome production factor 2 homolog)

Genes annotated directly: enables, IEA (9):
mrpl-20, ZK795.3, F44G4.1, rpl-23A.2, rpl-23A.1, mrps-6, K12H4.3, C48B6.2, rpl-9

Genes annotated directly: enables, IBA (5):
- emg-1 (Ribosomal RNA small subunit methyltransferase nep-1)
- eral-1 (GTPase Era, mitochondrial)
- mrps-7 (Small ribosomal subunit protein uS7m)
- rps-5 (Small ribosomal subunit protein uS7)
- Y41C4A.9 (Digestive organ expansion factor homolog)

Complexes and other annotated entities (1):
- DNA-directed RNA polymerase I complex: enables, NAS PMID:36941254

Further genes annotated to more specific terms (12):
- bop-1 (Ribosome biogenesis protein BOP1 homolog)
- C34E10.10 (rRNA-processing protein UTP23 homolog)
- lpd-7 (Pescadillo homolog)
- mrpl-11 (Large ribosomal subunit protein uL11m)
- mrpl-18 (Large ribosomal subunit protein uL18m)
- mrps-18.C (28S ribosomal protein S18c, mitochondrial)
- mrps-18A (28S ribosomal protein S18a, mitochondrial)
- nol-53 (Ribosome biogenesis protein NOP53)
- rpl-12 (Large ribosomal subunit protein uL11)
- rpl-23 (Large ribosomal subunit protein uL14)
- rpl-5 (Large ribosomal subunit protein uL18)
- rplp-0 (Large ribosomal subunit protein uL10)
